Disease: Spastic Paraplegia
Species: Homo sapiens
Database: DisGeNET, curated associations
UMLS: C0037772
Class: Disease or Syndrome

Associated genes (9):
- SPG7 (SPG7 matrix AAA peptidase subunit, paraplegin): score 0.43; CTD; 1 papers
- ARL6IP1 (ARL6 interacting reticulophagy regulator 1): score 0.41; GENOMICS_ENGLAND; 1 papers
- SLC2A1 (solute carrier family 2 member 1): score 0.40; GENOMICS_ENGLAND; 1 papers
- WDR48 (WD repeat domain 48): score 0.40; GENOMICS_ENGLAND; 1 papers
- LYST (lysosomal trafficking regulator): score 0.31; GENOMICS_ENGLAND; 2 papers
- GCH1 (GTP cyclohydrolase 1): score 0.31; GENOMICS_ENGLAND; 1 papers
- KLC4 (kinesin light chain 4): score 0.31; GENOMICS_ENGLAND; 1 papers
- RAB3GAP2 (RAB3 GTPase activating non-catalytic protein subunit 2): score 0.30; GENOMICS_ENGLAND; 1 papers
- HACE1 (HECT domain and ankyrin repeat containing E3 ubiquitin protein ligase 1): score 0.30; GENOMICS_ENGLAND; 1 papers
